Transcription factor: ZNF365 (zinc finger protein 365)
Species: Homo sapiens
Database: ChEA3 tissue library, lung
Content: genes co-expressed with the factor in samples of this tissue

Co-expressed genes (300):
TRAPPC3L, WHAMMP2, SBSPON, WHAMMP3, SH3TC2, TPTEP1, BET1, OR7E94P, C12orf76, GCSAML, SEC14L5, ARHGEF9, ABAT, BEST3, RABGAP1L, CCDC148, TEX9, ACSBG1, CCNYL2, HTN3, TRAPPC2, RP11-726G1.1, PARVB, SV2C, DMAC2L,
KCNK6, AP000705.8, GNB5, LOXHD1, NQO2, GLYATL1, TTC7B, MTHFD2L, TPH2, RPL23AP82, DGKG, GFI1B, ANKRD18DP, LIPC, SULT1C5P, RP11-402K9.1, LANCL3, MFAP3L, AVPR1A, SLC22A25, TMC3, ZNF542P, CCDC169, RP11-203I2.2, TUBB1,
TECRL, AP002962.1, RP3-370M22.8, XIRP2, RGS6, UTS2B, EPPIN, EGF, CYP2E1, CXCR2P1, ADH4, RGSL1, HHLA1, LINC00680, DAPP1, NXNL2, DNM3, ACSM2A, RGS18, RRM2P3, RPL3L, RP1-274L7.4, CYB5R4, MPIG6B, AMN1,
P2RY12, AP003068.18, DYNAP, DRC8, CPN2, XK, ABHD12B, ITGB3, LINC02898, ANKRD20A8P, HACD4, SCRN3, TRIM58, LIMS1, MPL, NAPG, ORAI2, ELOVL7, TLK1, RAB6C-AS1, MED12L, AKAP19, CHRNA2, ZNF429, RP11-308D16.2,
OR4A14P, GNAZ, RP5-1063M23.3, PDZD9, HPSE, SELP, SYCP1, PLEKHA8P1, BEND2, TESPA1, TAL1, RP11-74M13.4, PATE4, CDC27P1, AL023875.1, ANKRD20A3P, ANK1, HELB, SH3BGRL2, RP11-578F21.9, DNM1P46, MYOM1, CPNE5, LDHAL6CP, USP33,
HERC2P4, METTL21EP, GP5, RP11-526A4.1, GLIPR1L2, GP1BA, RDH16, AC008072.1, RP11-17M15.2, QTMAN, GADL1, SLC8A3, GLYATL1P1, OR11A1, SHC4, IGFL4, HTRA4, ZNF271P, GUCY1B1, ITGA2B, RP1-76C18.1, CHP2, POTEC, PLA2G12A, ALOX12,
NEGR1, HTR2A, ERC2, KLHL33, REDIC1, EFCAB3, ZNF185, RP11-1180F24.1, OFCC1, HTN1, CRYBB2P1, PIP4K2A, SNAP23, CAPS2, DUX4L19, DNAH8, MTFR1L, GSG1, PRORY, TBXA2R, ATP5F1AP10, AL023806.1, PRKAR2B, GALR1, TMEM40,
CAVIN2, HBQ1, TMEM91, EFHC2, SLFN14, MORC1, C4BPB, FRMD3, RP11-142C4.5, KIAA2012, PINLYP, RP11-153M7.3, CMTM5, TBC1D29P, FAM135B, DYTN, OPRM1, CCT6A3P, RP11-574M7.1, PGBD2, TANGO2, PF4, CYP46A1, LRTM3, P2RX1,
STON2, EYS, GPR55, ANKRD30BP2, CT476828.21, CT476828.5, UNC80, PPBPP2, ADI1, DELEC1, ZC3H11D, ABCC12, MARCHF2, RILPL1, CECR7, SLC22A8, GLYATL1P2, LY6G5C, CFAP161, DLGAP2, SCLT1, RSPH14, STMP1, TEX35, EFCAB6,
SKINT1L, AC073333.1, DUX4L26, CDH20, RP11-47I22.4, ANKRD55, TLR5, OPRD1, RP11-749H20.3, L2HGDH, RGMA, ALG11, FOXD4L5, PIP4P2, KIF28P, MYLK3, ABRAXAS1, RP11-536C10.3, ZNF670-ZNF695, SEPTIN14, EPS15P1, HEMGN, MGAT4C, CDC14B, AP5S1,
EMC3, KSR2, CD226, TTC34, CCDC175, AC008565.1, CEP162, LRRTM4, ZSCAN30, ZKSCAN3, MED9, ENKUR, ERVW-1, RP11-307A17.2, MINDY1, POC1B, SSX2IP, INO80C, USP6, RP11-56P9.10, GP6, NFE2, MAP3K7CL, PCYT1B, AC007906.1,
CCDC122, GRAP2, CLEC1B, CFAP69, MCF2L2, SNCA, GYG2P1, PCDHA4, DPY19L2P2, RP11-10O17.1, TNNC2, GABRG3, TMEM182, MROH7, ZNF471, REXO1L1P, RP11-550F7.1, SLC14A2, RUFY1, PARP15, GSTM2, GNG8, FAM47E, RP5-1000K24.2, KIF2A
